# cell death (GO:0008219)

Organism: Homo sapiens
Source: miEAA, GO Annotations indirect mature

microRNAs (597):
hsa-miR-4445-3p, hsa-miR-1252-5p, hsa-miR-150-3p, hsa-miR-548al, hsa-miR-1296-3p, hsa-miR-4743-3p, hsa-miR-139-3p, hsa-miR-764, hsa-miR-30c-5p, hsa-miR-6745, hsa-miR-1237-3p, hsa-miR-3677-5p, hsa-miR-4795-5p, hsa-miR-1250-3p, hsa-miR-4443, hsa-miR-640, hsa-miR-590-3p, hsa-miR-4648, hsa-miR-4531, hsa-miR-1468-3p, hsa-miR-6756-5p, hsa-miR-1306-5p, hsa-miR-6825-5p, hsa-miR-30b-5p, hsa-miR-145-5p,
hsa-miR-548j-3p, hsa-miR-562, hsa-let-7a-2-3p, hsa-miR-6800-5p, hsa-miR-329-3p, hsa-miR-155-3p, hsa-miR-375-3p, hsa-miR-4733-5p, hsa-miR-106a-5p, hsa-miR-6799-3p, hsa-miR-30c-2-3p, hsa-miR-335-3p, hsa-miR-510-3p, hsa-let-7b-5p, hsa-miR-6836-3p, hsa-miR-4472, hsa-miR-4498, hsa-miR-651-5p, hsa-miR-378a-5p, hsa-miR-6086, hsa-miR-27b-3p, hsa-miR-342-3p, hsa-miR-3185, hsa-miR-556-5p, hsa-miR-4307,
hsa-miR-196a-3p, hsa-miR-29b-3p, hsa-miR-615-5p, hsa-miR-616-5p, hsa-miR-1229-3p, hsa-miR-4728-5p, hsa-miR-20a-5p, hsa-miR-6752-3p, hsa-miR-8485, hsa-miR-550b-2-5p, hsa-miR-4521, hsa-miR-3927-3p, hsa-miR-93-5p, hsa-miR-6797-5p, hsa-miR-6780b-3p, hsa-miR-16-1-3p, hsa-miR-6738-5p, hsa-miR-6788-5p, hsa-miR-146b-3p, hsa-miR-647, hsa-let-7f-5p, hsa-miR-1290, hsa-miR-3136-5p, hsa-miR-6833-3p, hsa-miR-665,
hsa-miR-4654, hsa-miR-6783-3p, hsa-miR-2276-5p, hsa-miR-411-5p, hsa-miR-3120-5p, hsa-miR-513c-3p, hsa-miR-4284, hsa-miR-4638-5p, hsa-miR-5703, hsa-miR-373-5p, hsa-miR-3667-3p, hsa-miR-4423-3p, hsa-miR-8075, hsa-miR-3689b-3p, hsa-miR-133b, hsa-miR-5009-5p, hsa-miR-106b-5p, hsa-miR-155-5p, hsa-miR-619-3p, hsa-miR-100-5p, hsa-miR-210-5p, hsa-miR-4458, hsa-miR-142-5p, hsa-miR-323a-5p, hsa-miR-6732-5p,
hsa-miR-6516-3p, hsa-miR-4434, hsa-miR-340-5p, hsa-miR-4436b-3p, hsa-miR-6748-5p, hsa-miR-6504-3p, hsa-miR-585-5p, hsa-miR-5001-5p, hsa-miR-212-5p, hsa-miR-193a-3p, hsa-miR-378e, hsa-miR-7111-5p, hsa-miR-6734-3p, hsa-miR-4687-3p, hsa-miR-3202, hsa-miR-324-3p, hsa-miR-4780, hsa-miR-762, hsa-miR-374a-3p, hsa-miR-26b-5p, hsa-miR-3658, hsa-miR-631, hsa-miR-642a-5p, hsa-miR-3612, hsa-miR-607,
hsa-miR-4478, hsa-miR-548f-5p, hsa-miR-3671, hsa-miR-30c-1-3p, hsa-miR-6867-5p, hsa-miR-548aw, hsa-miR-4717-5p, hsa-miR-124-3p, hsa-miR-6893-5p, hsa-miR-4266, hsa-miR-6499-3p, hsa-miR-146a-5p, hsa-miR-2355-5p, hsa-miR-1276, hsa-miR-943, hsa-miR-30a-5p, hsa-miR-4438, hsa-miR-362-3p, hsa-miR-6785-5p, hsa-miR-501-3p, hsa-miR-4668-3p, hsa-miR-18a-3p, hsa-miR-6827-3p, hsa-miR-210-3p, hsa-miR-133a-3p,
hsa-miR-3672, hsa-miR-4701-5p, hsa-miR-3184-5p, hsa-miR-193b-3p, hsa-miR-6829-3p, hsa-miR-4749-5p, hsa-miR-2681-5p, hsa-miR-6831-5p, hsa-miR-1285-3p, hsa-miR-363-5p, hsa-miR-4275, hsa-miR-5088-5p, hsa-miR-3929, hsa-miR-3622a-5p, hsa-miR-4762-5p, hsa-miR-148a-5p, hsa-miR-378d, hsa-miR-520g-5p, hsa-miR-3167, hsa-miR-7843-5p, hsa-miR-346, hsa-miR-548x-5p, hsa-miR-7703, hsa-miR-424-5p, hsa-miR-877-3p,
hsa-miR-27b-5p, hsa-miR-6742-3p, hsa-miR-450a-1-3p, hsa-miR-377-5p, hsa-miR-378f, hsa-miR-493-5p, hsa-miR-6845-5p, hsa-miR-4801, hsa-miR-152-3p, hsa-miR-4761-5p, hsa-miR-6794-3p, hsa-miR-6780a-5p, hsa-miR-6134, hsa-miR-513a-3p, hsa-miR-17-3p, hsa-miR-4679, hsa-miR-6843-3p, hsa-miR-3165, hsa-miR-6729-3p, hsa-miR-1255b-5p, hsa-miR-6515-5p, hsa-miR-6828-3p, hsa-miR-4533, hsa-miR-6880-5p, hsa-miR-6808-5p,
hsa-miR-885-5p, hsa-miR-4423-5p, hsa-miR-6860, hsa-miR-3133, hsa-miR-4738-3p, hsa-miR-3187-5p, hsa-miR-125a-3p, hsa-miR-26a-5p, hsa-miR-3187-3p, hsa-miR-4706, hsa-miR-6852-5p, hsa-miR-4493, hsa-miR-17-5p, hsa-let-7g-5p, hsa-miR-29c-3p, hsa-miR-4435, hsa-miR-6783-5p, hsa-miR-4286, hsa-miR-6849-3p, hsa-miR-612, hsa-miR-6516-5p, hsa-miR-548am-3p, hsa-miR-6513-5p, hsa-miR-126-5p, hsa-miR-4719,
hsa-let-7a-5p, hsa-miR-298, hsa-miR-93-3p, hsa-miR-876-5p, hsa-miR-1-3p, hsa-miR-3173-5p, hsa-miR-6790-3p, hsa-miR-4711-3p, hsa-miR-151a-5p, hsa-miR-939-3p, hsa-miR-4632-5p, hsa-miR-4649-3p, hsa-miR-2114-3p, hsa-miR-6778-5p, hsa-miR-92a-2-5p, hsa-miR-6893-3p, hsa-miR-4516, hsa-miR-4433b-3p, hsa-miR-6826-3p, hsa-miR-484, hsa-miR-130b-5p, hsa-miR-6832-3p, hsa-miR-203b-3p, hsa-miR-744-5p, hsa-miR-7847-3p,
hsa-miR-548c-3p, hsa-miR-548s, hsa-miR-371b-5p, hsa-miR-495-5p, hsa-miR-33a-5p, hsa-miR-7158-3p, hsa-miR-5002-5p, hsa-miR-3613-3p, hsa-miR-335-5p, hsa-miR-2467-3p, hsa-miR-1233-5p, hsa-miR-3663-5p, hsa-miR-4797-5p, hsa-miR-8058, hsa-miR-1224-5p, hsa-miR-642b-5p, hsa-miR-4652-3p, hsa-miR-4745-5p, hsa-miR-23b-5p, hsa-miR-4437, hsa-miR-6132, hsa-miR-30e-5p, hsa-miR-6773-3p, hsa-miR-6883-5p, hsa-miR-6847-3p,
hsa-miR-504-3p, hsa-miR-532-3p, hsa-miR-637, hsa-miR-6126, hsa-miR-4481, hsa-miR-5693, hsa-miR-548ah-3p, hsa-miR-6888-3p, hsa-miR-514a-3p, hsa-miR-588, hsa-miR-218-5p, hsa-miR-1294, hsa-miR-3122, hsa-miR-4650-3p, hsa-miR-4769-5p, hsa-miR-4279, hsa-miR-6821-3p, hsa-miR-29a-3p, hsa-let-7c-3p, hsa-miR-4525, hsa-miR-24-3p, hsa-miR-1913, hsa-miR-6811-3p, hsa-miR-3661, hsa-miR-9-5p,
hsa-miR-7151-5p, hsa-miR-8085, hsa-miR-3161, hsa-miR-4439, hsa-miR-6823-3p, hsa-miR-153-5p, hsa-miR-1911-3p, hsa-miR-6766-5p, hsa-miR-7160-5p, hsa-miR-887-5p, hsa-miR-5003-3p, hsa-miR-25-3p, hsa-miR-99a-5p, hsa-miR-651-3p, hsa-miR-33a-3p, hsa-miR-383-3p, hsa-miR-3689c, hsa-miR-4430, hsa-miR-519e-5p, hsa-miR-6842-3p, hsa-miR-1275, hsa-miR-6868-3p, hsa-miR-6769b-5p, hsa-miR-1293, hsa-miR-4483,
hsa-miR-4743-5p, hsa-miR-4524b-3p, hsa-miR-4684-5p, hsa-miR-4721, hsa-miR-122-5p, hsa-miR-4793-3p, hsa-miR-5695, hsa-miR-7113-3p, hsa-miR-6806-5p, hsa-miR-5196-5p, hsa-miR-4723-5p, hsa-miR-7977, hsa-miR-221-3p, hsa-miR-423-5p, hsa-miR-744-3p, hsa-miR-1247-3p, hsa-miR-299-3p, hsa-miR-4755-3p, hsa-miR-5688, hsa-miR-6823-5p, hsa-miR-937-5p, hsa-miR-6731-5p, hsa-miR-129-5p, hsa-miR-149-3p, hsa-miR-6836-5p,
hsa-miR-21-5p, hsa-miR-515-5p, hsa-miR-890, hsa-miR-489-3p, hsa-miR-6816-5p, hsa-let-7c-5p, hsa-miR-593-3p, hsa-miR-4698, hsa-miR-632, hsa-miR-3911, hsa-miR-6734-5p, hsa-miR-759, hsa-miR-27a-3p, hsa-miR-3652, hsa-miR-214-5p, hsa-miR-3180, hsa-miR-186-5p, hsa-miR-421, hsa-miR-653-3p, hsa-miR-378h, hsa-miR-3690, hsa-miR-5571-5p, hsa-miR-1267, hsa-miR-4288, hsa-miR-3116,
hsa-miR-767-5p, hsa-miR-874-3p, hsa-miR-7106-3p, hsa-let-7i-5p, hsa-miR-4446-3p, hsa-miR-203a-5p, hsa-miR-548aj-3p, hsa-miR-6791-3p, hsa-miR-4316, hsa-miR-4722-5p, hsa-miR-6864-3p, hsa-miR-370-3p, hsa-miR-1273h-5p, hsa-miR-455-3p, hsa-miR-8071, hsa-miR-1304-3p, hsa-miR-4635, hsa-let-7g-3p, hsa-miR-6884-5p, hsa-miR-147a, hsa-miR-767-3p, hsa-miR-502-3p, hsa-miR-4446-5p, hsa-miR-646, hsa-miR-574-5p,
hsa-miR-548ae-3p, hsa-miR-6816-3p, hsa-miR-548aj-5p, hsa-miR-20b-5p, hsa-miR-5010-5p, hsa-miR-4749-3p, hsa-miR-7974, hsa-miR-548aq-3p, hsa-miR-6131, hsa-miR-513a-5p, hsa-miR-6771-3p, hsa-miR-495-3p, hsa-miR-6817-3p, hsa-miR-4668-5p, hsa-miR-4795-3p, hsa-miR-6879-5p, hsa-miR-7151-3p, hsa-miR-378i, hsa-miR-6751-3p, hsa-miR-422a, hsa-miR-520f-5p, hsa-miR-625-5p, hsa-miR-3132, hsa-miR-23a-5p, hsa-miR-6090,
hsa-miR-197-5p, hsa-miR-137-3p, hsa-miR-5580-5p, hsa-miR-6871-5p, hsa-miR-6762-5p, hsa-miR-7850-5p, hsa-miR-3680-5p, hsa-miR-141-3p, hsa-miR-615-3p, hsa-miR-623, hsa-miR-3151-5p, hsa-miR-1263, hsa-miR-4665-5p, hsa-miR-1255a, hsa-miR-4707-3p, hsa-miR-452-3p, hsa-miR-4790-3p, hsa-miR-3942-3p, hsa-miR-4731-3p, hsa-let-7d-5p, hsa-miR-4742-5p, hsa-miR-3926, hsa-miR-4281, hsa-miR-150-5p, hsa-miR-4734,
hsa-miR-4469, hsa-miR-194-5p, hsa-miR-4257, hsa-miR-371a-5p, hsa-miR-599, hsa-miR-4455, hsa-miR-186-3p, hsa-miR-4492, hsa-miR-6743-3p, hsa-miR-4768-3p, hsa-miR-101-3p, hsa-miR-340-3p, hsa-miR-7106-5p, hsa-miR-5194, hsa-miR-2277-3p, hsa-miR-3119, hsa-miR-148a-3p, hsa-miR-6873-3p, hsa-miR-4524a-3p, hsa-miR-6894-3p, hsa-miR-6778-3p, hsa-miR-661, hsa-miR-4500, hsa-miR-3196, hsa-miR-1249-5p,
hsa-miR-4639-3p, hsa-miR-765, hsa-miR-1248, hsa-miR-873-3p, hsa-miR-3943, hsa-miR-486-3p, hsa-miR-3149, hsa-miR-3679-3p, hsa-miR-6807-5p, hsa-miR-378b, hsa-miR-3606-3p, hsa-miR-92a-3p, hsa-miR-5007-5p, hsa-miR-6741-3p, hsa-miR-331-3p, hsa-miR-188-5p, hsa-miR-5698, hsa-miR-4433a-3p, hsa-miR-590-5p, hsa-miR-5004-3p, hsa-miR-582-5p, hsa-miR-34a-5p, hsa-miR-6793-3p, hsa-miR-7854-3p, hsa-miR-1203,
hsa-miR-6780b-5p, hsa-miR-519d-5p, hsa-miR-361-3p, hsa-miR-6879-3p, hsa-miR-1224-3p, hsa-miR-367-5p, hsa-miR-644a, hsa-miR-6878-5p, hsa-miR-377-3p, hsa-miR-6892-3p, hsa-miR-6759-3p, hsa-miR-215-3p, hsa-miR-3934-5p, hsa-miR-143-5p, hsa-miR-28-3p, hsa-miR-5680, hsa-miR-1914-3p, hsa-miR-1260b, hsa-miR-605-5p, hsa-miR-8070, hsa-miR-5586-3p, hsa-miR-378a-3p, hsa-miR-6769a-5p, hsa-let-7e-5p, hsa-miR-7976,
hsa-miR-3675-3p, hsa-miR-1199-5p, hsa-miR-4747-5p, hsa-miR-8055, hsa-miR-1260a, hsa-miR-514b-3p, hsa-miR-4768-5p, hsa-miR-378c, hsa-miR-200a-3p, hsa-miR-30b-3p, hsa-miR-6818-3p, hsa-miR-650, hsa-miR-548x-3p, hsa-miR-6799-5p, hsa-miR-98-5p, hsa-miR-6870-5p, hsa-miR-125b-5p, hsa-miR-5087, hsa-miR-6848-3p, hsa-miR-519d-3p, hsa-miR-1307-3p, hsa-miR-4802-3p, hsa-miR-2054, hsa-miR-7110-3p, hsa-miR-199a-5p,
hsa-miR-103a-3p, hsa-miR-548g-5p, hsa-miR-6511a-5p, hsa-miR-4753-3p, hsa-miR-1229-5p, hsa-miR-4765, hsa-miR-4271, hsa-miR-1910-3p, hsa-miR-6866-3p, hsa-miR-1914-5p, hsa-miR-6861-5p, hsa-miR-940, hsa-miR-372-5p, hsa-miR-4786-5p, hsa-miR-6514-3p, hsa-miR-4485-5p, hsa-miR-1256, hsa-miR-3689a-3p, hsa-miR-3686, hsa-miR-6507-5p, hsa-miR-6501-5p, hsa-miR-1343-3p, hsa-miR-1827, hsa-miR-889-3p, hsa-miR-3135b,
hsa-miR-1231, hsa-miR-3913-5p, hsa-miR-6079, hsa-miR-6735-5p, hsa-miR-4680-5p, hsa-miR-605-3p, hsa-miR-500b-3p, hsa-miR-595, hsa-miR-3665, hsa-miR-3180-3p, hsa-miR-4447, hsa-miR-5582-5p, hsa-miR-6753-5p, hsa-miR-30d-5p, hsa-miR-7-5p, hsa-miR-6779-5p, hsa-miR-4725-3p, hsa-miR-485-5p, hsa-miR-5189-5p, hsa-miR-7114-5p, hsa-miR-6750-3p, hsa-miR-6747-3p
